# electrolyte

Organism: Homo sapiens
Source: Harmonizome dataset GeneRIF Biological Term Annotations
Set type: biological term
Association: gene-biological term associations from literature-supported statements describing functions of genes
Measurement: association by literature curation

Genes (10):
SLC26A3, LGR4, KCNJ10, KLHL3, SLC9A3, WNK4, CUL3, CFTR, SLC15A1, GUCA2A
